Organism: Arabidopsis thaliana
Source: AGRIS AtRegNet

Unconfirmed direct targets, activated, PMID 25265867 (1):
- VND7 (vascular related NAC-domain protein 7)

Transcription factor: AT3G10760
